Organism: Homo sapiens
Source: Enrichr library PFOCR Pathways 2023
Set type: genes read from a pathway figure of a published paper
Resource: https://pfocr.wikipathways.org/

Genes (56):
- ABL1 (ABL proto-oncogene 1, non-receptor tyrosine kinase)
- APC (APC regulator of Wnt signaling pathway)
- APCS (amyloid P component, serum)
- ATM (ATM serine/threonine kinase)
- ATR (ATR checkpoint kinase)
- BUB1 (BUB1 mitotic checkpoint serine/threonine kinase)
- BUB1B (BUB1 mitotic checkpoint serine/threonine kinase B)
- BUB3 (BUB3 mitotic checkpoint protein)
- CCNB3 (cyclin B3)
- CCND2 (cyclin D2)
- CCND3 (cyclin D3)
- CCNE1 (cyclin E1)
- CCNH (cyclin H)
- CDC14A (cell division cycle 14A)
- CDC14B (cell division cycle 14B)
- CDC25B (cell division cycle 25B)
- CDH1 (cadherin 1)
- CDK2 (cyclin dependent kinase 2)
- CDKN1A (cyclin dependent kinase inhibitor 1A)
- CDKN1B (cyclin dependent kinase inhibitor 1B)
- CDKN1C (cyclin dependent kinase inhibitor 1C)
- E2F1 (E2F transcription factor 1)
- E2F2 (E2F transcription factor 2)
- E2F4 (E2F transcription factor 4)
- E2F5 (E2F transcription factor 5)
- E2F6 (E2F transcription factor 6)
- EP300 (EP300 lysine acetyltransferase)
- ESPL1 (extra spindle pole bodies like 1, separase)
- GSK3B (glycogen synthase kinase 3 beta)
- HDAC1 (histone deacetylase 1)
- HDAC2 (histone deacetylase 2)
- HDAC3 (histone deacetylase 3)
- HDAC4 (histone deacetylase 4)
- HDAC5 (histone deacetylase 5)
- HDAC6 (histone deacetylase 6)
- HDAC8 (histone deacetylase 8)
- MAD1L1 (mitotic arrest deficient 1 like 1)
- MCM2 (minichromosome maintenance complex component 2)
- MDM2 (MDM2 proto-oncogene)
- MPEG1 (macrophage expressed 1)
- PCNA (proliferating cell nuclear antigen)
- PKM (pyruvate kinase M1/2)
- PLK1 (polo like kinase 1)
- PRKDC (protein kinase, DNA-activated, catalytic subunit)
- PTTG1 (PTTG1 regulator of sister chromatid separation, securin)
- PTTG2 (pituitary tumor-transforming 2)
- RBL1 (RB transcriptional corepressor like 1)
- SKP2 (S-phase kinase associated protein 2)
- SMAD3 (SMAD family member 3)
- SMAD4 (SMAD family member 4)
- TBC1D8 (TBC1 domain family member 8)
- TFDP1 (transcription factor Dp-1)
- TGFB1 (transforming growth factor beta 1)
- UBE2F (ubiquitin conjugating enzyme E2 F (putative))
- WEE1 (WEE1 G2 checkpoint kinase)
- YWHAG (tyrosine 3-monooxygenase/tryptophan 5-monooxygenase activation protein gamma)

Set: PMC3991635 F6
Study: PMC3991635
